Organism: Homo sapiens
Source: Harmonizome dataset CTD Gene-Disease Associations
Set type: disease
Association: gene-disease associations by manual literature curation
Measurement: association by literature curation

Genes (5):
- DBT (dihydrolipoamide branched chain transacylase E2)
- BCAT2 (branched chain amino acid transaminase 2)
- DLD (dihydrolipoamide dehydrogenase)
- BCKDHB (branched chain keto acid dehydrogenase E1 subunit beta)
- BCKDHA (branched chain keto acid dehydrogenase E1 subunit alpha)

Gene set: Maple Syrup Urine Disease
An organic acidemia that is caused by a deficiency of decarboxylase leading to high concentrations of valine, leucine, isoleucine, and alloisoleucine in the blood, urine, and cerebrospinal fluid and characterized by an odor of maple syrup to the urine, vomiting, hypertonicity, severe mental retardation, seizures, and eventually death unless the condition is treated with dietary measures. (Human Disease Ontology, DOID_9269)
Link: http://ctdbase.org/detail.go?type=disease&acc=MESH:D008375
